Organism: Rattus norvegicus
Source: UniBind robust binding sites (part 4 of 4)
Method: ChIP-seq peaks with a well-placed motif match, within 1000 bases of a transcription start site

Genes with a site, most supported first, continued:
Tdrp, Rasa3, Upf3a, F10, Mcf2l, Atp11a, ENSRNOG00000059836, Cars2, ENSRNOG00000056366, ENSRNOG00000052556, Shcbp1, Aopep, Ptch1, Slc35d2, Cdc14b, LOC120097964, Ctsl, Dapk1, ENSRNOG00000054922, Hnrnpk, Gkap1, ENSRNOG00000056679, LOC120098049, Ddx46, Ddx41,
F12, ENSRNOG00000056232, ENSRNOG00000056763, Msx2, Auh, Gadd45g, ENSRNOG00000014130, Bicd2, Fgd3, Ninj1, Tpmt, Kdm1b, Mylip, ENSRNOG00000057369, C17h6orf52, ENSRNOG00000053856, Edn1, LOC148000069, Tmem170b, Tbc1d7, LOC102547830, Gfod1, Ranbp9, Slc35b3, ENSRNOG00000060499,
Tpi1l2, ENSRNOG00000057161, ENSRNOG00000061171, LOC120098054, ENSRNOG00000017800, ENSRNOG00000061243, ENSRNOG00000021752, LOC120098004, Mboat1, Cdkal1, Dcdc2a, Mrs2, Gpld1, Aldh5a1, Slc17a1, H1f1, Hist1h2af, ENSRNOG00000050478, ENSRNOG00000055946, ENSRNOG00000049649, ENSRNOG00000052593, ENSRNOG00000021198, ENSRNOG00000056989, ENSRNOG00000061185, ENSRNOG00000045644,
Btn2a2, LOC120097977, Abt1, ENSRNOG00000052845, ENSRNOG00000055106, ENSRNOG00000055512, ENSRNOG00000053408, ENSRNOG00000058444, ENSRNOG00000054296, ENSRNOG00000058437, ENSRNOG00000061698, ENSRNOG00000054924, ENSRNOG00000059748, Zscan12, Trim27, Vps41, Pou6f2, Mrpl32, Psma2, ENSRNOG00000059796, Zfp438, Bambi, Cul2, ENSRNOG00000041870, Rab18,
Ccny, ENSRNOG00000061309, Actn2, Klf6, Pfkp, Akr1c12, Akr1c14, Tasor2, Pfkfb3, Itih2, LOC120098055, Celf2, Proser2, Sec61a2, Mcm10, Prpf18, Suv39h2, Dclre1c, Meig1, ENSRNOG00000038025, Nmt2, Tmem236, ENSRNOG00000018714, Plxdc2, Dnajc1,
ENSRNOG00000059052, ENSRNOG00000047221, Commd3, Armc3, ENSRNOG00000061071, Prtfdc1, ENSRNOG00000059656, Enkur, Thnsl1, Gad2, Acbd5, Pdss1, Nid1, F8, Colec12, Rock1, LOC120098305, Abhd3, Lama3, Taf4b, LOC108348751, Dsc2, B4galt6, Dsg2, Rprd1a,
Fhod3, Pik3c3, Polr2d, Wdr33, Map3k2, Gypc, AABR07031674.2, Pkd2l2, Brd8, Kif20a, Cdc25c, ENSRNOG00000040416, ENSRNOG00000059920, ENSRNOG00000019062, Cd14, Tmco6, ENSRNOG00000016016, Fchsd1, ENSRNOG00000049050, ENSRNOG00000054049, Tcerg1, Scgb3a2, Pggt1b, Eif1a, Cdo1,
Commd10, AABR07031972.1, Dmxl1, Ppic, Zfp608, Aldh7a1, Marchf3, Adamts19, Rbm22, Cd74, ENSRNOG00000035474, Wdr7, Rpl31l7, Fech, Nedd4l, Lman1, Tubb6, Afg3l2, Psmg2, Cep76, ENSRNOG00000055190, ENSRNOG00000052705, Ska1, Rpl17, Snord58b,
ENSRNOG00000053223, ENSRNOG00000043171, Katnal2, Atp5f1a, ENSRNOG00000058319, LOC120098366, Rbfa, Ctdp1, ENSRNOG00000057736, Tshz1, Timm21, Fbxo15, Tmx3, Ces2a, Ces2e, Ciao2b, Rrad, Dync1li2, Cmtm3, Cfap263, Mmp15, Katnb1, Mt3, Bbs2, ENSRNOG00000047770,
ENSRNOG00000058341, Irx5, Fto, Rpgrip1l, Rbl2, Chd9, ENSRNOG00000059345, Tent4b, Heatr3, ENSRNOG00000046982, N4bp1, ENSRNOG00000052466, Lonp2, Gpt2, Tbc1d9, Dnajb1, Ddx39a, Adgrl1, ENSRNOG00000052637, Palm3, Dcaf15, Cc2d1a, Brme1, ENSRNOG00000035501, ENSRNOG00000035597,
ENSRNOG00000035644, Zswim4, Trmt1, Calr, ENSRNOG00000003279, Dnase2, Tnpo2, Vps35, Orc6, AABR07043598.1, ENSRNOG00000042410, Gab1, Smarca5, Anapc10, Abce1, ENSRNOG00000049370, Ednra, ENSRNOG00000027022, LOC120098703, Nol3, Matcap1, E2f4, Elmo3, Carmil2, Cenpt,
Thap11, Pskh1, Ddx28, Dus2, ENSRNOG00000047742, Nob1, Nqo1, Utp4, Derpc, Pdf, Terf2, ENSRNOG00000060258, Wwp2, Psmd7, Vac14, Cmtr2, Tat, Ist1, ENSRNOG00000059841, Exosc6, Aars1, Ddx19a, Sf3b3, Cog4, Wdr59,
Tmem170a, Terf2ip, Kars1, Cntnap4, Maf, Cmip, Mphosph6, ENSRNOG00000049789, ENSRNOG00000058847, Usp10, Zdhhc7, Foxl1, Map1lc3b, ENSRNOG00000057071, LOC120098724, Clmb, Emc8, Cox4i1, Irf8, Ca5a, Snai3, Cdt1, Aprt, LOC100909916, Acsf3,
Chmp1a, Spata33, Pgbd5, Cog2, Ttc13, Arv1, Exoc8, Sprtn, Sipa1l2, ENSRNOG00000061798, Ell2, Arsk, Mctp1, Arb2a, Rps23, Atg10, Mtx3, ENSRNOG00000041749, Iqgap2, Arhgef26, Cert1, Foxd1, LOC120101204, Fcho2, Tnpo1,
Bdp1, Gtf2h2, Marveld2, Ccdc125, Cenph, ENSRNOG00000056525, Srek1, Nln, Sgtb, Dimt1, Pde4d, Plk2, ENSRNOG00000059665, Snx18, ENSRNOG00000011105, Itga2, Isl1, Fgf10, Rimoc1, Oxct1, Card6, Snord72, Egflam, ENSRNOG00000058320, Lmbrd2,
Skp2, Capsl, Npr3, Sub1, Drosha, C2h5orf22, ENSRNOG00000059117, Rnu1-80, Cmbl, Cct5, Atpsckmt, Zfp455, ENSRNOG00000056029, Ca3, Slc7a12, Slc7a12l1, ENSRNOG00000058574, Zbtb10, LOC120101326, ENSRNOG00000011593, Zfhx4, Rpl30l3, Pde7a, Hltf, Gyg1,
LOC120101351, LOC147996195, Nceh1, Rpl22l1, Prkci, Gpr160, ENSRNOG00000051777, Mfn1, Ttc14, Anxa5, Ccna2, Bbs7, Fat4, Mfsd8, Pgrmc2, Pcdh18, Slc7a11, Dusp14l1, Foxo1, Frem2, Ufm1, ENSRNOG00000058331, Supt20h, Tm4sf4, Commd2,
Tsc22d2, Siah2, Mbnl1, AABR07010787.1, Dhx36, Mme, ENSRNOG00000052016, Slc33a1, Gmps, ENSRNOG00000057289, Shox2, Mlf1, Ift80, Smc4, Arl14, ENSRNOG00000058126, Bche, ENSRNOG00000058315, Fstl5, LOC120101336, Gria2, Tdo2, ENSRNOG00000052251, Asic5, Rbm46,
Fgg, Plrg1, Mnd1, ENSRNOG00000061118, ENSRNOG00000053340, Gatb, Lrba, Dclk2, Ntrk1, Prcc, Hdgf, Mrpl24, Crabp2, Gpatch4, Glmp, Smg5, ENSRNOG00000055563, Khdc4, Syt11, Entrep3, Gba1, Muc1, Krtcap2, Trim46, Dpm3,
Slc50a1, Zbtb7b, Shc1, Cks1b, Ltap1, Ubap2l, Ilf2, Snapin, S100a6, S100a10, Mrpl9, LOC120101375, Pip5k1a, Mllt11, Cdc42se1, ENSRNOG00000057843, Hormad1, Adamtsl4, Vps45, ENSRNOG00000048317, ENSRNOG00000047898, ENSRNOG00000060619, ENSRNOG00000052555, ENSRNOG00000053081, ENSRNOG00000054132,
Hist1h4m, ENSRNOG00000059093, ENSRNOG00000060366, LOC120101161, ENSRNOG00000051920, ENSRNOG00000060441, Hjv, Lix1l, Ankrd35, Prkab2, Pde4dip, Sec22b, ENSRNOG00000042884, Wars2, Trim45, Atp1a1, Nhlh2, Sike1, Nras, Dennd2c, Hipk1, Ptpn22, Slc16a1, Cttnbp2nl, Dennd2d,
Lamtor5, Slc6a17, LOC120101236, Scarna2, Taf13, ENSRNOG00000033529, S1pr1, Rtca, Trmt13, Sass6, Agl, Gclm, Bcar3, Pde5a, Synpo2, Prss12, Larp7, Alpk1, Fam241a, Cyp2u1, Npnt, Gstcd, Ddit4l, Dnajb14, ENSRNOG00000054761,
Adh4, Mir1956, Eif4e, Stpg2, Kyat3, Rnu6-503, Hs2st1, Selenof, ENSRNOG00000060828, Ddah1, C2h1orf52, Dnai3, Mcoln2, ENSRNOG00000052422, Ifi44, Dnajb4, Fubp1, Zzz3, Rabggtb, Snord45a, Lhx8, Tnni3k, Ankrd13c, ENSRNOG00000000748, Ubd,
Gabbr1, Rnf39, Rpp21, RT1-S2, ENSRNOG00000058852, ENSRNOG00000000787, Prr3, Mdc1, Vars2, Mucl3, Ring1, Mir219a1, Psmb9, RT1-Bb, RT1-Ba, Pbx2, Cyp21a1, ENSRNOG00000051158, AABR07044397.1, ENSRNOG00000061639, Ddx39b, Snord84, Nfkbil1, Atp6v1g2, Hspa1l,
ENSRNOG00000061483, Vwa7, LOC120099048, Csnk2b, G4, Tapbp, Zbtb22, Pnpla1, Bnip5, ENSRNOG00000061950, LOC102551729, ENSRNOG00000061557, Btbd9, Wdr4, U2af1, Trappc10, Pwp2, Gatd3a, Cfap410, Trpm2, Sumo3, Adarb1, Pcbp3, Mcm3ap, Ybey,
Dip2a, S100b, Gstt1, Cabin1, ENSRNOG00000058683, ENSRNOG00000062185, Specc1l, Cisd1, Cdk1, Cabcoco1, ENSRNOG00000060396, ENSRNOG00000052735, Herc4, Ranbp2, Edar, ENSRNOG00000048831, Pla2g12b, Mcu, Anapc16, Ascc1, Psap, Unc5b, ENSRNOG00000054550, Neurog3, Supv3l1,
Kifbp, Ddx21, Kpna5, Vgll2, Dcbld1, ENSRNOG00000034530, Nus1, Asf1a, Tbc1d32, Gja1, Hsf2, Fabp7, Tspyl1, Nt5dc1, Hdac2, ENSRNOG00000051272, LOC120099078, Cdk19, Ppil6, Cd164, Armc2, Sec63, 9030612E09Rikl, Rpl37a-ps5, ENSRNOG00000036439,
Rtn4ip1, Qrsl1, AABR07045487.1, Prdm1, Prep, Lin28b, Hace1, ENSRNOG00000050094, Psd4, Man1b1, Sapcd2, ENSRNOG00000013895, Edf1, Bmyc, Nacc2, ENSRNOG00000052706, Tmem250, Lhx3, Ccdc187, Gpsm1, ENSRNOG00000060771, Cacfd1, Slc2a6, Mrps2, Gtf3c5,
Gfi1b, Urm1, Cercam, Dync2i2, ENSRNOG00000047244, C3h9orf50, Exosc2, Prrc2b, Uck1, ENSRNOG00000060208, Golga2, Swi5, Ciz1, ENSRNOG00000049110, St6galnac6, Sh2d3c, Cfap157, Stxbp1, Niban2, Rpl12, Mvb12b, Gapvd1, Traf1, C5, C5l1,
Cntrl, ENSRNOG00000058364, Dab2ip, Lhx2, Olfml2a, Zeb2, Epc2, Mmadhc, Arl5a, Nr4a2, ENSRNOG00000049377, ENSRNOG00000055541, Itgb6, AABR07052327.1, Slc4a10, Fign, Csrnp3, Ttc21b, Scn1a, ENSRNOG00000052018, Stk39, ENSRNOG00000058327, Bbs5, Ppig, Mettl5,
Myo3b, Sp5, Mettl8, Hat1, ENSRNOG00000055605, Sp3, Lnpk, Hoxd12, Hoxd10, Hoxd9, Hnrnpa3, ENSRNOG00000058977, Ift70b, Osbpl6, ENSRNOG00000061162, Itprid2, Dnajc10, Dusp19, Btbd18, Tmx2, ENSRNOG00000035570, P2rx3, Ssrp1, Nup160, Mtch2,
Ndufs3, Kbtbd4, Psmc3, Madd, Cstpp1, ENSRNOG00000043204, Chrm4, Dgkz, Creb3l1, Cry2, Slc35c1, Cd82, Ext2, Ttc17, Api5, Iftap, Fjx1, ENSRNOG00000052209, C3h11orf91, Elp4, LOC147995623, AABR07053304.1, Ccdc34, Lpcat4, Arhgap11a,
Cdin1, Eif2ak4, Srp14, Bub1b, Ccdc9b, Knstrn, Vps18, Dll4, Chac1, Itpka, Tyro3, Jmjd7, Ehd4, Ccndbp1, Lcmt2, Trim69, AC112350.1, Slc28a2, Coxfa4l3, Gabpb1, Ap4e1, ENSRNOG00000011715, Ncaph, Mrps5, Anapc1,
Zc3h8, Polr1b, Slc20a1, Tmc2, Ptpra, Slc4a11, Dnaaf9, Atrn, Prnp, Pcna, Shld1, Chgb, Crls1, Lamp5, Jag1, ENSRNOG00000056270, Rrbp1, Dzank1, Rbbp9, Sec23b, Foxa2, ENSRNOG00000061901, Pygb, Gins1, Csnk2a1,
Tbc1d20, ENSRNOG00000007520, Defb21, ENSRNOG00000048779, Tpx2, Ttll9, Pdrg1, Xkr7, Plagl2, Pofut1, Kif3b, Mapre1, Bpifb6, Bpifb5, Cdk5rap1, Necab3, Map1lc3a, Edem2, Epb41l1, Aar2, Dlgap4, Dsn1, Mroh8, Rpn2, Snora71c,
Snora71a, Sack1d, ENSRNOG00000052767, Mafb, Oser1, Tnnc2, Zswim1, Slc12a5, ENSRNOG00000035323, Prex1, Cse1l, Ddx27, B4galt5, Ube2v1, Cebpb, Pard6b, ENSRNOG00000052268, Bmp7, Stx16, Atp5f1e, Psma7, Ss18l1, Hrh3, Adrm1, Gmeb2,
Stmn3, Rtel1, Arfrp1, Zgpat, Tcea2, Pcmtd2, Insig1, Rnf32, ENSRNOG00000057275, Nom1, Ube3c, Dnajb6, ENSRNOG00000062209, Smarcd3, Pus7, ENSRNOG00000040214, LOC120102619, Dnajc2, Napepld, Lrrc17, Fam185a, Fgl2, Gsap, LOC120102698, Gnai1,
ENSRNOG00000040108, Sema3c, Tmem243, Steap1, Cyp51, Casd1, Pon1, Pon2, Sem1, Mios, ENSRNOG00000061072, Samtor, ENSRNOG00000055859, Capza2, Aass, Fezf1, ENSRNOG00000041968, Slc13a1, LOC120102673, Gcc1, Rbm28, Calu, Kcp, Tspan33, Ahcyl2,
Klf14, Lrguk, Bpgm, Agbl3, Cyren, ENSRNOG00000046109, Mtpn, ENSRNOG00000052478, Akr1d1, ENSRNOG00000013948, Ubn2, Fmc1, Kdm7a, Chmp4bl1, Gstk1, Casp2, Tcaf1, Pdia4, Zfp746, Zfp467, Igf2bp3, Gsdme, AABR07060591.1, Tax1bp1, Plekha8,
Inmt, ENSRNOG00000052491, Kbtbd2, Fkbp9, Vom1r70, Prdm5, Il12rb2, Eif2ak3, Rmnd5a, Chmp3, C4h2orf68, Tgoln2, Suclg1, ENSRNOG00000054121, ENSRNOG00000062093, ENSRNOG00000060801, Gcfc2, Eva1a, Slc4a5, Mthfd2, Dguok, Tex261, Zfp638, Sfxn5, Noto,
AC095078.1, Pcyox1, Gmcl1, Aak1, Gkn3, Eefsec, ENSRNOG00000041892, Mcm2, Txnrd3, Chst13, Wnt7a, Rbsn, Adamts9, Tafa4, LOC120102630, Mitf, ENSRNOG00000059365, Gxylt2, Pdzrn3, AABR07061707.1, Srgap3, Setd5, Mtmr14, Ttll3, Il17rc,
Brk1, Vhl, Sec13, Syn2, Tsen2, Raf1, Rpl32, Rho, Zfp422, Depp1, Rassf4, LOC120102774, Wnt5b, B4galnt3, Kdm5a, ENSRNOG00000036453, Slc25a18, Bid, Pex26, Slc6a12, Iqsec3, ENSRNOG00000050763, Foxj2, Scarna12, Usp5,
Cdca3, ENSRNOG00000047447, Nop2, Vamp1, Cd27, Ano2, Parp11, Foxm1, Itfg2, Clec2g, ENSRNOG00000057273, Cd69, Borcs5, Cdkn1b, Gprc5a, Fam234b, AABR07062350.1, Gucy2c, Eps8, ENSRNOG00000055253, Slco1b2, Slco1a4, Pyroxd1, ENSRNOG00000061125, C2cd5,
LOC120102662, LOC120102693, Bcat1, ENSRNOG00000009338, ENSRNOG00000053068, Ipo8, LOC120102575, Amn1, ENSRNOG00000036912, Crispld1, Eloc, Sbspon, Msc, ENSRNOG00000048754, Slco5a1, Prex2, Rb1cc1, Npbwr1, Mrpl15, Sdr16c6, Cyp7a1, Tox, Ca8, Rab2a, ENSRNOG00000061754,
ENSRNOG00000059459, Cibar1, Cpne3, Usp45, Coq3, ENSRNOG00000053101, Rngtt, Slc35a1, C9orf72, B4galt1, Nfx1, Aqp7, Nol6, Dctn3, Ccl27, Fancg, Pigo, Stoml2, Unc13b, Tesk1, Tmem8b, ENSRNOG00000059030, Rnf38, Exosc3, ENSRNOG00000049164,
Dcaf10, Xpa, Tbc1d2, Galnt12, Erp44, Acnat2, Zfp189, ENSRNOG00000053615, Rnf20, Nipsnap3b, Chp1l1, ENSRNOG00000054880, Rad23b, Klf4, LOC148005792, Epb41l4b, LOC148005809, Lpar1, Ecpas, Ptbp3, ENSRNOG00000049085, ENSRNOG00000017047, Prpf4, ENSRNOG00000029785, ENSRNOG00000060176,
Ambp, ENSRNOG00000008163, Brinp1, ENSRNOG00000052703, LOC120103332, Frem1, Bnc2, Adamtsl1, Rraga, Haus6, Hacd4, ENSRNOG00000006335, ENSRNOG00000051484, Cdkn2a, Dmrta1, Elavl2, ENSRNOG00000052160, Caap1, Plaa, Usp1, Angptl3, ENSRNOG00000060443, Ube2u, Lepr, Dab1,
C8b, C8a, Fyb2, Prkaa2, Ttc4, Yipf1, ENSRNOG00000050174, Coa7, Mir761, Eps15, Bend5, ENSRNOG00000057688, Pdzk1ip1, ENSRNOG00000055373, Efcab14, Uqcrh, Lrrc41, Rad54l, Tmem69, Nasp, Tesk2, Toe1, Mutyh, Zswim5, Eif2b3,
ENSRNOG00000059272, Tmem53, Armh1, Dmap1, Atp6v0b, ENSRNOG00000041600, Hyi, LOC120103206, NEWGENE_1311937, ENSRNOG00000045872, Ybx1, Rimkla, Ctps1, Cited4, Zmpste24, Cap1, ENSRNOG00000017166, Rragc, Pou3f1, Fhl3, Inpp5b, ENSRNOG00000025716, Ncdn, Kiaa0319l, Zmym1,
Ak2, S100pbp, Yars1, Iqcc, Adgrb2, Fabp3, LOC120103260, Trnau1ap, Rcc1, Fgr, Map3k6, Slc9a1, ENSRNOG00000047983, Nudc, Cep85, Aunip, Maco1, Rsrp1, Srrm1, Rcan3, Myom3, Pnrc2, Hmgcl, Rpl11, Asap3,
Kdm1a, C1qc, Usp48, Alpl, Ddost, Tmco4, Mrto4, Emc1, Pax7, Cplane2, Epha2, Casp9, Pdpn, Tnfrsf8, ENSRNOG00000054302, 2510039O18Rikl, Clcn6, Mthfr, Agtrap, Fbxo44, Fbxo2, Mtor, Exosc10, Masp2, Ciroz,
Casz1, Pex14, Ube4b, Rbp7, Nmnat1, Lzic, Ctnnbip1, Tmem201, Eno1, Slc45a1, Park7, Vamp3, Thap3, Phf13, Klhl21, Rpl22, Wrap73, Rer1, Morn1, Prkcz, Slc35e2b, Mmp23, Ssu72, Ints11, Cptp,
Acap3, Pusl1, Ube2j2, Noc2l, Fez2, Prkd3, LOC120093309, ENSRNOG00000033125, Tmem178a, Dync2li1, Abcg5, Abcg8, Prepl, ENSRNOG00000060905, ENSRNOG00000045715, ENSRNOG00000015415, ENSRNOG00000061808, Epcam, ENSRNOG00000055725, Ston1, Alkbh8, Ltbp1, ENSRNOG00000043550, Slc30a6, Wdr43,
Ypel5, ENSRNOG00000061045, LOC120093473, Gckr, Nrbp1, ENSRNOG00000056254, Cad, Tmem214, Dtnb, ENSRNOG00000051471, Sf3b6, ENSRNOG00000055154, Ldah, Hs1bp3, Matn3, Ttc32, Gen1, Smc6, Rad51ap2, Lratd1, E2f6, Slc66a3, Pdia6, Odc1, Snora80b,
Hpcal1, Ywhaq, Taf1b, ENSRNOG00000044264, Dld, Cbll1, Slc26a4, Nampt, Efcab10, Polr1f, Ahr, Agr2, Tspan13, Bzw2, Ankmy2, Nova1, Prkd1, G2e3, Hectd1, Dtd2, Arhgap5, ENSRNOG00000052473, ENSRNOG00000059853, LOC120093379, ENSRNOG00000034203,
Sptssa, ENSRNOG00000060445, Snx6, Prorp, Ppp2r3c, Psma6, ENSRNOG00000007754, ENSRNOG00000008225, ENSRNOG00000048292, Mbip, LOC120093454, Pnn, ENSRNOG00000038832, Klhl28, Togaram1, Fkbp3, Pole2, ENSRNOG00000046615, ENSRNOG00000048912, ENSRNOG00000058083, Sos2, Sav1, Trim9, Actr10, Kiaa0586,
Dact1, AABR07064753.1, Jkamp, Sgpp1, Hspa2, Rps17l1, Churc1, LOC120093306, Zfyve26, Actn1, Smoc1, Cox16, Sipa1l1, ENSRNOG00000036502, Dcaf4, Riox1, Acot1, Acot5-ps1, Acot3, Fam161b, Coq6, Bbof1, Acyp1, Tmed10, Fos,
ENSRNOG00000057609, Gpatch2l, Cipc, ENSRNOG00000045857, Samd15, Sptlc2, Snw1, Adck1, Cep128, Galc, Spata7, Efcab11, Nrde2, Calm1, Llph-ps1, Lyset, Moap1, Serpina10, Serpina6, Serpina11, Serpina4, Serpina3m, Ipo11, Serpina3c, Papola,
Evl, Yy1, Slc25a29, Slc25a47, Wars1, Dio3, Dync1h1, Cinp, Ankrd9, ENSRNOG00000056013, Zfyve21, Ppp1r13b, Aspg, Cdca4, Btbd6, Brf1, Pacs2, Tmem121, Vipr2, ENSRNOG00000005943, ENSRNOG00000055515, ENSRNOG00000058979, Hsd17b6, LOC134479640, Ptges3,
Apon, ENSRNOG00000033619, ENSRNOG00000061821, Cnpy2, Nabp2, Rnf41, Mmp19, Dnajc14, Itga7, Tle6, AC094643.2, Hmg20b, Apba3, Mrpl54, Snord37, Pias4, Sgta, Lmnb2, Tmprss9, Oaz1, ENSRNOG00000019247, Sf3a2, Dot1l, Ap3d1, Scamp4,
Pcsk4, ENSRNOG00000016399, Rps15, Gpx4, R3hdm4, ENSRNOG00000062289, Abca7, Prss57, Rnf126, Fgf22, Bsg, Tpgs1, Slc1a6, Pglyrp2, Cyp4f5, ENSRNOG00000062306, Cyp4f6, Phf8l, Angptl4, Prdm4, Cry1, Polr3b, Ckap4, Aldh1l2, Chst11,
Hcfc2, Nt5dc3, ENSRNOG00000054383, Ascl1, Pah, Igf1, Parpbp, Nup37, Washc3, Utp20, ENSRNOG00000008289, Nedd1, Hal, ENSRNOG00000057175, Ccdc38, ENSRNOG00000057318, Ndufa12, Tmcc3, Eea1, Btg1, LOC120093993, Rlig1, Rassf9, Alx1, Tmtc2,
LOC120094001, Lin7a, Syt1, ENSRNOG00000052964, Pawr, Ppp1r12a, Zdhhc17, Osbpl8, Bbs10, Atxn7l3b, Rab21, ENSRNOG00000057380, Lgr5, Nup107, Tbk1, C7h12orf56, Ppm1h, AABR07057353.2, Avpr1a, Atp23, ENSRNOG00000059728, Eef1akmt3, Mettl1, Os9, Pip4k2c,
Dctn2, Mbd6, Ddit3, Shmt2, LOC120093075, Zbtb39, ENSRNOG00000055483, Sdr9c7, Mtdh, Rpl30, Fbxo43, Polr2k, Spag1, Klf10, Fzd6, Rims2, Emc2, Ebag9, Trps1, ENSRNOG00000041758, Rad21, ENSRNOG00000046124, Samd12, Tnfrsf11b, Dscc1,
Mrpl13, Mtbp, Atad2, Anxa13, Tmem65, Mtss1, Nsmce2, Washc5, Trib1, A1bgl1, Lratd2, Adcy8, Efr3a, Ndrg1, Ptk2, Rpl29l5, Ly6l, Top1mt, Gsdmd, ENSRNOG00000054724, Gfus, ENSRNOG00000043439, Puf60, Exosc4, Gpaa1,
Hgh1, Fbxl6, Slc52a2, ENSRNOG00000060996, Tonsl, Ppp1r16a, C7h8orf33, Rbfox2, Pole3, Apol7bl1, Txn2, ENSRNOG00000056922, Kctd17, Tmprss6, ENSRNOG00000055973, ENSRNOG00000057757, Gcat, Ankrd54, Pick1, Kcnj4, ENSRNOG00000013892, Sun2, Dnal4, Atf4, Mrtfa,
Mchr1, St13, ENSRNOG00000041449, Zc3h7b, Csdc2, Mei1, Wbp2nl, ENSRNOG00000050522, Rrp7a, Poldip3, Rnu12, Cyb5r3, Arfgap3, Ttll1, Mcat, Tspo, Sult4a1, Samm50, ENSRNOG00000021671, Nup50, Mirlet7c-2, Mirlet7b, Ppara, Gramd4, Tbc1d22a,
ENSRNOG00000037087, Mlc1, Selenoo, Tubgcp6, ENSRNOG00000058496, Sco2, Rabl2, Cpne8, Slc2a13, Irak4, Twf1, Arid2, Slc38a1, ENSRNOG00000058147, Slc38a4, Slc48a1, Vdr, Rnd1, Arf3, Tuba1a, Troap, Smarcd1, Gpd1, Tmprss12, Slc4a8,
ENSRNOG00000051446, Slc61a1, Myg1, Aaas, Prr13, Tarbp2, Copz1, Pde1b, Aasdhppt, Msantd4, Ccdc82, Jrkl, Cep57, Fam76b, Sesn3, ENSRNOG00000052076, Cwc15, ENSRNOG00000024726, Amotl1, Fut4, Deup1, ENSRNOG00000020442, Angptl6, Ppan, Raver1,
Ilf3, Dnm2, Carm1, ENSRNOG00000009255, Yipf2, Spc24, Kank2, Plppr2, LOC148003987, Bbs9, ENSRNOG00000056108, Herpud2, Thyn1, Acad8, Jam3, Adamts15, Zbtb44, Ets1, St3gal4, Pate3, Ccdc15, Msantd2, ENSRNOG00000056347, Spa17, Siae,
Tbrg1, Rup2l1, ENSRNOG00000047843, Hspa8, Ubash3b, ENSRNOG00000008305, LOC120094489, Tecta, Nectin1, Drc12, H2ax, ENSRNOG00000057300, Bcl9l, Treh, Ift46, ENSRNOG00000026753, Rnf214, Pafah1b2, Sik3, Apoa1, Zpr1, Cadm1, Rexo2, Rbm7, C8h11orf71,
Nnmt, Zw10, LOC120094541, Pts, Bco2, ENSRNOG00000010402, Cryab, Ppp2r1b, ENSRNOG00000035478, ENSRNOG00000035561, Ddx10, Cul5, ENSRNOG00000059834, Dnaja4, Skic8, Ireb2, Nrg4, Rcn2, Hmg20a, Peak1, Snx33, Ptpn9, Prmt2ip, Rpp25, Mpi,
Cplx3, Csk, Cyp1a2, Edc3, Ubl7, Islr2, Pml, ENSRNOG00000026238, Cd276, Lrrc49, ENSRNOG00000052283, ENSRNOG00000048851, Fem1b, Pias1, Rpl4, Snord18a, Tmem185a, Hacd3, ENSRNOG00000052027, Trip4, Ciao2a, Tpm1, C2cd4a, Gtf2a2, Rnf111,
Sltm, AABR07070609.1, Mindy2, Aqp9, Mns1, Ccpg1, Pigb, ENSRNOG00000053321, Leo1, Lrrc1, Gclc, LOC120094500, Gsta2, ENSRNOG00000055417, Cox7a2, Hmgn3, ENSRNOG00000056788, Bckdhb, LOC120094507, Ankrd34c, Morf4l1, Tbc1d2b, ENSRNOG00000058170, U2surp, Pcolce2,
Atr, ENSRNOG00000060001, ENSRNOG00000060605, Spsb4, ENSRNOG00000013794, ENSRNOG00000046364, Mrps22, Esyt3, Dbr1, Ppp2r3a, Inhca, Cdv3, Bfsp2, Nphp3, Uba5, Acp3, Nudt16, ENSRNOG00000046630, Glyctk, Twf2, Dusp7, Iqcf6, Tmem115, ENSRNOG00000016093, Naa80,
Rbm6, Mon1a, Inka1, ENSRNOG00000056014, Mst1, Gpx1, Usp4, Qars1, Ndufaf3, Slc26a6, Shisa5, Nme6, Camp, Setd2, Lrrfip2, Pdcd6ip, LOC120094423, Trim71, Cmtm8, Gpd1l, ENSRNOG00000059784, Eomes, Slc22a13l1, Exog, Gorasp1,
Ttc21a, Myrip, Ss18l2, Ccdc13, ENSRNOG00000061384, Topaz1, Tmem42, ENSRNOG00000059388, Fyco1, ENSRNOG00000006715, Tbc1d5, Satb1, Sult1c3, ENSRNOG00000056784, Gpr108, Gtf2f1, Dus3l, ENSRNOG00000048897, Safb2, ENSRNOG00000050646, Mydgf, ENSRNOG00000045999, Sema6b, Plin5, Hdgfl2,
Mpnd, Stap2, ENSRNOG00000051413, Oard1, Nfya, Mrps10, Ubr2, Rpl7l1, Pex6, Rrp36, Cul7, Zfp318, Xpo5, Polh, Rsph9, Slc29a1, Nfkbie, Tfap2b, LOC120094937, Tram2, Tmem14a, Smap1, Phf3, Vma22, Imp4,
Rab23, Prim2, Plekhb2, LOC120094922, LOC120094913, Arid5a, Kansl3, Lman2l, Cnnm3, Sema4c, Actr1b, Lipt1, Rev1, ENSRNOG00000046060, Rpl31, Slc9a4, Slc67a2, ENSRNOG00000052452, Pou3f3, Wdr75, Osgepl1, Pms1, Inpp1, Nab1, Stk17b,
Ccdc150, ENSRNOG00000051735, Gtf3c3, Satb2, Orc2, Ndufb3, Cflar, Als2, Fzd7, Wdr12, ENSRNOG00000051812, Pard3b, ENSRNOG00000059971, Mdh1b, Fastkd2, Creb1, Ccnyl1, ENSRNOG00000058926, Rpe, Myl1, Vwc2l, AABR07068042.1, Fn1, ENSRNOG00000061106, Xrcc5,
Igfbp5, Gpbar1, ENSRNOG00000035455, Cnppd1, Retreg2, Zfand2b, Ptprn, Resp18, Cul3, Nyap2, Col4a4, Col4a3, Tm4sf20, Agfg1, Sphkap, Dner, Mir5126, Csprs, ENSRNOG00000054014, Itm2c, Armc9, Ptma, Nppc, Hjurp, ENSRNOG00000059544,
ENSRNOG00000061524, Cops8, Espnl, Klhl30, Cops9, LOC120094986, Septin2, ENSRNOG00000030738, Stk25, Dtymk, D2hgdh, ENSRNOG00000057081, Man2a1, Vapa, Lrrc30, ENSRNOG00000059433, AY172581.3, ENSRNOG00000030644, AY172581.14, ENSRNOG00000043866, Uxt, Syn1, Kdm6a, Ddx3x, Usp9x,
ENSRNOG00000053827, Cxhxorf38, Ftsj1, Tbc1d25, Wdr13, Suv39h1, Slc35a2, Otud5, Gpkow, Magix, Plp2, Ubqln2, Gnl3l, Hsd17b10, ENSRNOG00000056849, Tspyl2, Pfkfb1, Shroom2, Msl3, Tmsb4x, Egfl6, Gemin8, ENSRNOG00000056313, Ca5b, Zrsr2,
Pdha1, Eif1ax, Sh3kbp1, Prdx4, Sat1, Tbl1x, Prkx, Pnpla4, Prrg1, Tab3, Arx, LOC120099463, LOC120099460, ENSRNOG00000051331, Zc4h2, Stard8, Mir3573, Igbp1, ENSRNOG00000002953, ENSRNOG00000002838, Kif4a, Snx12, Itgb1bp2, Cxcr3, Pin4,
Ercc6l, Phka1, AABR07039304.1, ENSRNOG00000037911, Slc16a2, Zdhhc15, Pbdc1, Magt1, Cox7b, Pou3f4, Apool, Sytl4, Btk, Armcx6, Bex3, Serpina7, LOC147998324, Psmd10, ENSRNOG00000057649, Nxt2, Rtl9, Pls3, Akap17b, Nkrf, Rpl39,
Lamp2, ENSRNOG00000002536, Gria3, Thoc2, Stag2, Sash3, Magea14, ENSRNOG00000060140, Gpc4, F9, Fmr1, Dkc1, G6pd, Slc10a3, Atp6ap1, Dnase1l1, Emd, ENSRNOG00000059675, Irak1, Renbp, L1cam, Bcap31, Abcd1, Slc9a6, ENSRNOG00000000881,
ENSRNOG00000037452, Rbmx, LOC147997940

Transcription factor: Hnf4a (hepatocyte nuclear factor 4, alpha)
